pyuria
Homo sapiens, Rat Genome Database disease ontology annotations

The presence of white blood cells (LEUKOCYTES) in the urine. It is often associated with bacterial infections of the urinary tract. Pyuria without BACTERIURIA can be caused by TUBERCULOSIS, stones, or cancer.

Identifier: DOID:1439
Synonyms: pus cells in urine; pyurias
Parent terms: is a urinary system disease
Evidence codes: IAGP association of genotype and phenotype

Genes annotated directly (1):
- PRMT7 (protein arginine methyltransferase 7): IAGP from ClinVar
